Organism: Dictyostelium discoideum
Source: Gene Ontology annotations
Aspect: biological process
Evidence codes: ISS sequence or structural similarity

Genes annotated directly (1):
- xpnpep1 (Xaa-Pro aminopeptidase 1): involved in, ISS

GO term: bradykinin catabolic process
The chemical reactions and pathways resulting in the breakdown of the peptide bradykinin.
Identifier: GO:0010815
Parent terms: is a catabolic process
